Organism: Xenopus laevis
Source: Gene Ontology annotations
Aspect: biological process
Evidence codes: IMP mutant phenotype

Genes annotated directly (1):
- kcp.L (kielin/chordin-like protein L homeolog): acts upstream of or within, IMP PMID:31490923 | involved in, IMP PMID:31490923

Further genes annotated to more specific terms (2):
- olfm1.S (olfactomedin 1 S homeolog)
- dchs1.S (dachsous cadherin-related 1 S homeolog)

GO term: heart valve development
The progression of a heart valve over time, from its formation to the mature structure. A heart valve is a structure that restricts the flow of blood to different regions of the heart and forms from an endocardial cushion.
Identifier: GO:0003170
Synonyms: cardiac valve development
Parent terms: is a animal gross anatomical part developmental process; part of heart development
Child terms with annotated genes: atrioventricular valve development (2); heart valve morphogenesis (2)
